Organism: Macaca mulatta
Source: Gene Ontology annotations
Aspect: molecular function
Evidence codes: IEA electronic annotation

Genes annotated directly (3):
- MSRB1 (methionine sulfoxide reductase B1): enables, IEA
- MSRB3 (methionine sulfoxide reductase B3): enables, IEA
- MSRB2 (methionine sulfoxide reductase B2): enables, IEA

GO term: L-methionine (R)-S-oxide reductase activity
Catalysis of the reaction: [thioredoxin]-disulfide + L-methionine + H2O = L-methionine (R)-S-oxide + [thioredoxin]-dithiol.
Identifier: GO:0033745
Parent terms: is a oxidoreductase activity, acting on a sulfur group of donors, disulfide as acceptor
